Organism: Mus musculus
Source: Alliance of Genome Resources disease annotations
Evidence codes: IEA electronic annotation; TAS traceable author statement

Associated genes (14):
- Il1rn (interleukin 1 receptor antagonist): marker via orthology, IEA based on IL1RN (Hsa)
- Gp1ba (glycoprotein 1b, alpha polypeptide): implicated via orthology, IEA based on GP1BA (Hsa)
- Ccl2 (C-C motif chemokine ligand 2): marker via orthology, IEA based on Ccl2 (Rno)
- Pla2g7 (phospholipase A2, group VII (platelet-activating factor acetylhydrolase, plasma)): implicated via orthology, IEA based on PLA2G7 (Hsa)
- Mbl2 (mannose-binding lectin (protein C) 2): implicated via orthology, IEA based on MBL2 (Hsa)
- Plat (plasminogen activator, tissue): marker via orthology, IEA based on PLAT (Hsa)
- Cd46 (CD46 antigen, complement regulatory protein): implicated via orthology, IEA based on CD46 (Hsa)
- Cfh (complement component factor h): implicated, TAS PMID:17517971 | implicated via orthology, IEA based on CFH (Hsa)
- Cfhr4 (complement factor H-related 4): implicated via orthology, IEA based on CFH (Hsa)
- Cd36 (CD36 molecule): implicated via orthology, IEA based on CD36 (Hsa)
- Hp (haptoglobin): marker via orthology, IEA based on HP (Hsa)
- C1galt1c1 (C1GALT1-specific chaperone 1): implicated via orthology, IEA based on C1GALT1C1 (Hsa)
- Il1rl1 (interleukin 1 receptor-like 1): marker via orthology, IEA based on IL1RL1 (Hsa)
- F2 (coagulation factor II): marker via orthology, IEA based on F2 (Hsa)

Further genes annotated to more specific terms (7):
- Cfi (complement component factor i)
- C3 (complement component 3)
- Cfb (complement factor B)
- Thbd (thrombomodulin)
- Cfhr2 (complement factor H-related 2)
- Adamts13 (ADAM metallopeptidase with thrombospondin type 1 motif 13)
- Cfhr1 (complement factor H-related 1)

Disease: hemolytic-uremic syndrome
A kidney disease that is characterized by hemolytic anemia, thrombocytopenia, and renal failure caused by platelet thrombi in the microcirculation of the kidney and other organs.
Identifier: DOID:12554
Synonyms: Gasser's syndrome; Gasser syndrome; haemolytic-uraemic syndrome; typical hemolytic uremic syndrome
Parent terms: is a syndrome; is a uremia; is a hemolytic anemia; is a Thrombotic Microangiopathies
Child terms with annotated genes: atypical hemolytic-uremic syndrome (10)
